Organism: Homo sapiens
Source: MSigDB 2026.2.Hs, Human Phenotype Ontology

Members (6):
NF1, SPRED1, BORCS8, TSC1, IFNG, TSC2

Gene list: HP_OPTIC_NERVE_GLIOMA
Optic nerve glioma. A glioma originating in the optic nerve or optic chiasm. [https://orcid.org/0000-0002-0736-9199]
Exact source: HP:0009734
